abnormal plasma cell morphology
Mus musculus, Mouse Genome Informatics, Mammalian Phenotype annotations of single-gene genotypes

any structural anomaly of a terminally differentiated, post-mitotic, short-lived cell of the B cell lineage devoted to producing large amounts of immunoglobulin

Identifier: MP:0002439
Synonyms: abnormal plasmacyte morphology; plasma cell abnormalities
Parent terms: is a abnormal B cell morphology
Child terms with annotated genes: abnormal plasma cell number (62); abnormal plasma cell differentiation (11); abnormal long lived plasma cell morphology (2)

Genes whose perturbation gives this phenotype (9):
- Bcl2l11 (BCL2 like 11): Bcl2l11<tm1.1Ast>/Bcl2l11<tm1.1Ast> PMID:10576740
- Ccr10 (C-C motif chemokine receptor 10): Ccr10<tm1Cge>/Ccr10<tm1Cge> PMID:18941222
- Cebpb (CCAAT/enhancer binding protein beta): Cebpb<tm1Vpo>/Cebpb<tm1Vpo> PMID:7744000
- Igk-J (immunoglobulin kappa chain, joining region): Igk-J<tm1Cog>/Igk-J<tm1.1Cog> PMID:16682638
- Jak1 (Janus kinase 1): Jak1<M1Mhda>/Jak1<+> PMID:23791841
- Lat (linker for activation of T cells): Lat<tm2.1Mal>/Lat<tm2.1Mal> PMID:12970761
- Nfil3 (nuclear factor, interleukin 3, regulated): Nfil3<tm1Pbro>/Nfil3<tm1Pbro> PMID:24442434
- Ptpn6 (protein tyrosine phosphatase, non-receptor type 6): Ptpn6<me-v>/Ptpn6<me-v> PMID:3551623
- Tnip1 (TNFAIP3 interacting protein 1): Tnip1<tm1.1Pcoh>/Tnip1<tm1.1Pcoh> PMID:21606507

Further genes annotated to more specific terms (68):
- Lilrb4a (leukocyte immunoglobulin-like receptor, subfamily B, member 4A)
- Cd274 (CD274 antigen)
- Trex1 (three prime repair exonuclease 1)
- Nfkb2 (nuclear factor of kappa light polypeptide gene enhancer in B cells 2, p49/p100)
- Sh2d1a (SH2 domain containing 1A)
- Il10 (interleukin 10)
- Il2rb (interleukin 2 receptor, beta chain)
- Galnt1 (polypeptide N-acetylgalactosaminyltransferase 1)
- Tnfsf15 (tumor necrosis factor (ligand) superfamily, member 15)
- Cd59a (CD59a antigen)
- Gm40600 (predicted gene, 40600)
- Cebpe (CCAAT/enhancer binding protein epsilon)
- Mtor (mechanistic target of rapamycin kinase)
- Esr1 (estrogen receptor 1 (alpha))
- Prdm1 (PR domain containing 1, with ZNF domain)
- Irf8 (interferon regulatory factor 8)
- Rgs1 (regulator of G-protein signaling 1)
- Rassf5 (Ras association (RalGDS/AF-6) domain family member 5)
- Igh-7 (immunoglobulin heavy chain 7 (heavy chain of IgE))
- Cd84 (CD84 antigen)
- Efhd2 (EF hand domain containing 2)
- Irf4 (interferon regulatory factor 4)
- Fas (Fas cell surface death receptor)
- Madcam1 (mucosal vascular addressin cell adhesion molecule 1)
- Mirc11
- Igha (immunoglobulin heavy constant alpha)
- Ptprc (protein tyrosine phosphatase receptor type C)
- Prkcd (protein kinase C, delta)
- Ighm (immunoglobulin heavy constant mu)
- Rasgrp1 (RAS guanyl releasing protein 1)
- Ighg2c (immunoglobulin heavy constant gamma 2C)
- Jchain (immunoglobulin joining chain)
- Cd209a (CD209a antigen)
- Ighg1 (immunoglobulin heavy constant gamma 1 (G1m marker))
- Il2 (interleukin 2)
- Lpxn (leupaxin)
- Rarres1 (retinoic acid receptor responder (tazarotene induced) 1)
- Pld4 (phospholipase D family member 4)
- Cttnbp2 (cortactin binding protein 2)
- Siglecg (sialic acid binding Ig-like lectin G)
- Arpc1b (actin related protein 2/3 complex, subunit 1B)
- Card11 (caspase recruitment domain family, member 11)
- Ifih1 (interferon induced with helicase C domain 1)
- Tnfrsf17 (tumor necrosis factor receptor superfamily, member 17)
- Rragc (Ras-related GTP binding C)
- Nkx2-3 (NK2 homeobox 3)
- Dph6 (diphthamine biosynthesis 6)
- Il2rg (interleukin 2 receptor, gamma chain)
- Zc3h12a (zinc finger CCCH type containing 12A)
- Igh (immunoglobulin heavy chain complex)
- Lyn (Lyn proto-oncogene, Src family tyrosine kinase)
- Cd36 (CD36 molecule)
- Tlr7 (toll-like receptor 7)
- Cd4 (CD4 antigen)
- Fbn1 (fibrillin 1)
- Was (Wiskott-Aldrich syndrome)
- Prkdc (protein kinase, DNA activated, catalytic polypeptide)
- Eef1a2 (eukaryotic translation elongation factor 1 alpha 2)
- Magt1 (magnesium transporter 1)
- Fasl (Fas ligand)
- Gpr183 (G protein-coupled receptor 183)
- Blnk (B cell linker)
- Cog6 (component of oligomeric golgi complex 6)
- Icos (inducible T cell co-stimulator)
- Ets1 (Ets proto-oncogene 1, transcription factor)
- Fen1 (flap structure specific endonuclease 1)
- Mir148a (microRNA 148a)
- Tank (TRAF family member-associated Nf-kappa B activator)
